Organism: Xenopus tropicalis
Source: Alliance of Genome Resources disease annotations
Evidence codes: IEA electronic annotation

Associated genes (1):
- kcnj5 (potassium inwardly rectifying channel subfamily J member 5): implicated via orthology, IEA based on KCNJ5 (Hsa)

Disease: familial hyperaldosteronism III
A familial hyperaldosteronism characterized by hypertension secondary to massive adrenal mineralocorticoid production that has material basis in heterozygous mutation in the KCNJ5 gene on chromosome 11q24.
Identifier: DOID:0061248
Synonyms: familial hyperaldosteronism type 3; Familial Hyperaldosteronism, Type III; FH3; FH III; HALD3
Parent terms: is a autosomal dominant disease; is a familial hyperaldosteronism
